GO term: proximal/distal pattern formation involved in nephron development
Species: Gallus gallus
Database: Gene Ontology annotations
Description: The regionalization process in which specific areas of cell differentiation are determined along a proximal/distal axis of a nephron. The proximal/distal axis is defined by a line that runs from the center of the kidney (proximal end) outward (distal end).
Identifier: GO:0072047
Synonyms: proximal-distal pattern formation involved in nephron development; proximal/distal nephron patterning
Parent terms: is a proximal/distal pattern formation; part of nephron development
Child terms with annotated genes: specification of nephron tubule identity (4); proximal/distal pattern formation involved in metanephric nephron development (2)
Aspect: biological process
Evidence codes: IEA electronic annotation

Genes annotated directly (1):
- A0A8V1A7R6: involved in, IEA

Further genes annotated to more specific terms (3):
- IRX1 (iroquois homeobox 1)
- IRX2 (iroquois homeobox 2)
- OSR1 (odd-skipped related transciption factor 1)
